# Noonan syndrome 8

Organism: Mus musculus
Source: Alliance of Genome Resources disease annotations
Evidence codes: IEA electronic annotation; TAS traceable author statement

A Noonan syndrome that has material basis in caused by heterozygous mutation in the RIT1 gene on chromosome 1q22.

Associated genes (1):
- Rit1 (Ras-like without CAAX 1): implicated, TAS (Rit1<tm1.1Tumg>) PMID:30898653 | implicated via orthology, IEA based on RIT1 (Hsa)

Identifier: DOID:0060586
Synonyms: NS8; RIT1-RELATED CONDITION
Parent terms: is a autosomal dominant disease; is a Noonan syndrome
